locomotor rhythm (GO:0045475)
Homo sapiens, miEAA, GO Annotations indirect mature

microRNAs (208):
hsa-miR-26a-1-3p, hsa-miR-22-3p, hsa-miR-301b-3p, hsa-miR-4789-5p, hsa-miR-3144-3p, hsa-miR-509-3-5p, hsa-miR-181c-5p, hsa-miR-4505, hsa-miR-2110, hsa-miR-10b-5p, hsa-miR-6826-5p, hsa-miR-200a-5p, hsa-miR-8485, hsa-miR-4272, hsa-miR-718, hsa-miR-92a-3p, hsa-miR-92a-1-5p, hsa-miR-7856-5p, hsa-miR-29a-5p, hsa-miR-519d-3p, hsa-miR-524-5p, hsa-miR-23b-3p, hsa-miR-744-3p, hsa-miR-548n, hsa-miR-130a-5p,
hsa-miR-191-5p, hsa-miR-19a-3p, hsa-miR-6074, hsa-miR-21-5p, hsa-miR-5194, hsa-miR-9-5p, hsa-miR-199b-3p, hsa-miR-6134, hsa-miR-17-3p, hsa-miR-936, hsa-miR-3671, hsa-miR-4418, hsa-miR-124-3p, hsa-miR-181a-5p, hsa-miR-1287-5p, hsa-miR-519a-3p, hsa-miR-205-5p, hsa-miR-378a-3p, hsa-miR-6809-3p, hsa-miR-4672, hsa-miR-3151-5p, hsa-miR-3141, hsa-miR-370-5p, hsa-miR-3652, hsa-miR-3184-5p,
hsa-miR-301a-5p, hsa-miR-657, hsa-miR-18a-5p, hsa-miR-423-5p, hsa-miR-519c-3p, hsa-miR-548bb-3p, hsa-miR-155-5p, hsa-miR-141-3p, hsa-miR-5787, hsa-miR-29a-3p, hsa-miR-30c-5p, hsa-miR-6768-5p, hsa-miR-10a-5p, hsa-miR-20a-3p, hsa-miR-4761-3p, hsa-miR-4667-5p, hsa-miR-335-3p, hsa-miR-302a-3p, hsa-miR-548h-3p, hsa-miR-4310, hsa-miR-26a-2-3p, hsa-miR-548t-5p, hsa-miR-3158-5p, hsa-miR-581, hsa-miR-216a-5p,
hsa-miR-486-5p, hsa-miR-6728-3p, hsa-miR-3665, hsa-miR-3129-5p, hsa-miR-5681a, hsa-miR-548d-3p, hsa-miR-603, hsa-miR-548az-5p, hsa-miR-106a-3p, hsa-miR-548as-3p, hsa-miR-215-5p, hsa-miR-543, hsa-miR-200a-3p, hsa-miR-142-5p, hsa-miR-3180, hsa-miR-484, hsa-miR-193a-3p, hsa-miR-155-3p, hsa-miR-153-3p, hsa-miR-182-5p, hsa-miR-6799-5p, hsa-miR-6833-3p, hsa-miR-3201, hsa-miR-6851-5p, hsa-miR-5692a,
hsa-miR-29b-3p, hsa-miR-4721, hsa-miR-181b-5p, hsa-miR-615-3p, hsa-miR-106a-5p, hsa-miR-494-3p, hsa-miR-661, hsa-miR-4768-5p, hsa-miR-9500, hsa-miR-190b-5p, hsa-miR-486-3p, hsa-miR-200c-3p, hsa-miR-889-5p, hsa-miR-128-3p, hsa-miR-4668-5p, hsa-miR-607, hsa-miR-493-5p, hsa-miR-4328, hsa-miR-103a-3p, hsa-miR-199a-3p, hsa-miR-93-5p, hsa-miR-107, hsa-miR-152-3p, hsa-miR-3616-3p, hsa-miR-144-3p,
hsa-let-7f-5p, hsa-miR-492, hsa-miR-6738-5p, hsa-miR-4430, hsa-miR-1323, hsa-miR-1205, hsa-miR-21-3p, hsa-miR-652-5p, hsa-miR-4710, hsa-miR-125a-3p, hsa-miR-548av-3p, hsa-miR-1226-5p, hsa-miR-6816-5p, hsa-miR-92b-3p, hsa-miR-193b-3p, hsa-miR-4700-5p, hsa-miR-4791, hsa-miR-105-5p, hsa-miR-20b-5p, hsa-miR-548ac, hsa-miR-1301-3p, hsa-miR-106b-3p, hsa-miR-130a-3p, hsa-miR-6124, hsa-miR-221-3p,
hsa-miR-1184, hsa-miR-7853-5p, hsa-miR-425-5p, hsa-miR-6512-5p, hsa-miR-1264, hsa-miR-1250-3p, hsa-miR-877-5p, hsa-miR-3658, hsa-miR-382-5p, hsa-miR-301a-3p, hsa-miR-216b-3p, hsa-miR-130b-3p, hsa-miR-222-5p, hsa-miR-106b-5p, hsa-miR-298, hsa-miR-320a-3p, hsa-miR-3180-3p, hsa-miR-509-5p, hsa-miR-222-3p, hsa-miR-3689d, hsa-miR-429, hsa-miR-214-3p, hsa-miR-6842-3p, hsa-miR-34a-3p, hsa-miR-217-5p,
hsa-miR-487a-3p, hsa-miR-6734-5p, hsa-miR-638, hsa-miR-3196, hsa-miR-23a-3p, hsa-miR-520d-5p, hsa-miR-17-5p, hsa-miR-3191-5p, hsa-miR-183-5p, hsa-miR-26a-5p, hsa-miR-26b-5p, hsa-miR-29c-3p, hsa-miR-19b-3p, hsa-miR-559, hsa-miR-192-5p, hsa-miR-377-3p, hsa-miR-92a-2-5p, hsa-miR-8089, hsa-miR-494-5p, hsa-miR-25-3p, hsa-miR-20a-5p, hsa-miR-376a-5p, hsa-miR-1914-3p, hsa-miR-6501-3p, hsa-miR-200c-5p,
hsa-miR-32-5p, hsa-miR-1179, hsa-miR-4999-3p, hsa-miR-548z, hsa-miR-7157-5p, hsa-let-7b-5p, hsa-miR-518c-3p, hsa-miR-4653-3p
